ZNF660 (zinc finger protein 660)
Homo sapiens, ChEA3 tissue library, brain

Content: genes co-expressed with the factor in samples of this tissue

Co-expressed genes (300):
PTBP2, MTPAP, ZNF286A, TRA2A, DCLRE1C, CSNK1A1, ARID2, MRPL42, TMEM33, LDHAL6CP, THUMPD1, SRSF6, ACSM2A, RP11-153M7.3, NHSL1, TLK1, EIF4E, TOR1AIP2, NUP107, RP11-572P18.1, HTN3, CASP2, PARP15, DYNAP, RDH16,
SNRPGP10, CNOT9, AP002962.1, PAN3, NXNL2, ANKRD10, SRSF3, HTN1, TMEM209, PPP1CB, TCF23, SLC5A1, NIBAN3, UGT2A1, AKR1B15, C18orf54, PSMA2, SLFN12L, TECRL, F2RL3, ASB3, LCLAT1, SET, CKS2, IGDCC4,
RO60, HAT1, LSM12, RP11-568K15.1, MAPK1IP1L, SHISAL2A, TGFBR1, GNAI3, SLC39A9, NUSAP1, DCUN1D4, CTCFL, IYD, ZC3H11D, CPN2, CYSLTR1, SAR1A, MMADHC, SACK1F, WEE1, SLC30A2, HCAR1, WTAP, KCNA7, DENND2C,
TEX35, SBNO1, ARHGAP15, ETNK1, KIR3DX1, C6orf62, POTEC, MCOLN3, CABP4, EPPIN, BARD1, AEBP2, RP11-484L7.2, ANP32E, STRN3, GCSAML, ADH4, BAG4, SRP9, MMS22L, OTUD6A, SINHCAF, CTD-2554C21.2, MTF2, TOB1,
TMEM236, TMEM116, STMN1, CFAP69, AKAP13, ZNF292, RP11-307A17.2, PSMB5, NPAP1, THRAP3, INO80D, H3-3B, C1orf56, KLHL28, ARF6, IKZF3, CLEC4C, SPATA6L, HIBCH, HSD17B2, OCLN, ZNF662, REXO1L1P, CAPZA1, DPYSL2,
TMEM41B, CTC-359D24.3, HMGB1, DELEC1, EYS, LYL1, EYA3, RP11-460G11.2, RP1-76C18.1, ZNF518B, CCL28, UGT1A1, OLA1P3, MCOLN2, PIAS1, PSMA4, OR4K11P, RP11-453N18.1, SMC3, GABPB2, XRRA1, SMG1P4, IL12RB1, DDX5, PCMTD1,
PDE6A, RP11-386I23.1, HTRA4, ADGRE2, CYP1A2, EFCAB3, CNOT2, AMD1P4, RPL7, SOX4, ERV3-1, PHIP, AC018634.9, RP11-74M13.4, CYP4F11, TBL1XR1, SLC22A25, AL365202.1, AC022182.2, KCNE4, LHFPL5, ZNF969P, NUP43, LINC02898, TCAF2,
MOB1A, RP11-749H20.3, RANBP17, CCDC38, FAM76A, ASPM, SARNP, TIGD1, NANOG, SAR1B, H2AZ1, C4BPB, ZNF286B, AASS, CHORDC1, CEP162, RP11-490K7.4, ANKLE1, RP11-453N3.1, PPP6R3, SYCP1, ALPK1, ADNP, SKIL, HNRNPH1,
ATP8B3, OR2W1, GSG1, TRAPPC2, GALR1, C3orf70, ASB4, CHD1, FCAR, ALG10B, MARCKS, ZFP42, YWHAQP5, ZNF451, RP4-635E18.9, TRIM59, SRSF10, G6PC1, POU5F2, TMEM182, AC008072.1, BAZ2B, GADL1, ACER1, FAM111A,
MORF4L1, ILF2, TNFRSF9, GGT6, EIF2S3, ZNF410, SYNE2, TRAPPC3L, NBPF14, LECT2, NUDT19, ZBTB8B, LDHB, POGLUT1, LRRC74B, SSR1, RRM1, C9orf72, PAFAH1B2, C4orf36, STON2, SPN, RP11-268I9.1, ZNF433, CHD9,
RGPD5, RARS2, KLB, SSBP2, SRGAP2C, CLEC4E, ZNF665, PATE4, POGZ, KLRD1, ORC4, UBA6, FBXO48, PSMC6, MEIOC, RBPJ, HMGN2, CHP1, SREK1, BNIP3P17, LCOR, ERVMER34-1, ZFHX4, RP11-515E23.1, PLIN5,
EIF1AD, REDIC1, REST, VNN3P, CENPK, TMEM154, RP11-455G16.1, TPH2, RP11-477L16.2, RP11-526A4.1, CBX5, PDS5B, OPRM1, NPAP1P3, SEC14L6, WNK3, TSC22D2, TFAP2C, RNF135, GPR65, ZNF195, RP11-286N22.8, APELA, SLC30A7, KCNK6
